Set: D-myo-inositol (1,4,5)-trisphosphate biosynthesis
Species: Homo sapiens
Database: Harmonizome dataset HumanCyc Pathways
Link: http://humancyc.org/HUMAN/NEW-IMAGE?type=PATHWAY&object=PWY-6351
Set type: pathway
Association: protein-pathway associations from curated pathways
Measurement: association by literature curation

Genes (25):
CDIPT, PI4K2A, PI4K2B, PI4KA, PI4KB, PIP4K2A, PIP4K2B, PIP4K2C, PIP5K1A, PIP5K1B, PIP5K1C, PIP5KL1, PLCB1, PLCB2, PLCB3, PLCB4, PLCD1, PLCD3, PLCD4, PLCE1, PLCG1, PLCG2, PLCH1, PLCH2, PLCZ1
